Influenza A virus (A/Hong Kong/156/97(H5N1)): curated Gene Ontology annotations
Source: UniProt-GOA
Evidence codes: IPI physical interaction; ISS sequence or structural similarity

host cell cytoplasm (cellular component, GO:0030430)
- PA (Protein PA-X): located in, ISS

host cell nucleus (cellular component, GO:0042025)
- PA: located in, ISS

identical protein binding (molecular function, GO:0042802)
- M (Matrix protein 2): enables, IPI with UniProtKB:O70632 PMID:19383794
